Organism: Homo sapiens
Source: Enrichr library huMAP
Set type: proteins that physically interact with the named protein or belong to its complex
Resource: http://proteincomplexes.org/

Genes (19):
- CD2BP2 (CD2 cytoplasmic tail binding protein 2)
- CPSF6 (cleavage and polyadenylation specific factor 6)
- DDX23 (DEAD-box helicase 23)
- PLRG1 (pleiotropic regulator 1)
- PRPF19 (pre-mRNA processing factor 19)
- PRPF31 (pre-mRNA processing factor 31)
- PRPF6 (pre-mRNA processing factor 6)
- PRPF8 (pre-mRNA processing factor 8)
- RBM25 (RNA binding motif protein 25)
- SART1 (spliceosome associated factor 1, recruiter of U4/U6.U5 tri-snRNP)
- SF3B2 (splicing factor 3b subunit 2)
- SF3B3 (splicing factor 3b subunit 3)
- SMNDC1 (survival motor neuron domain containing 1)
- SNRPD2 (small nuclear ribonucleoprotein D2 polypeptide)
- SNU13 (small nuclear ribonucleoprotein 13)
- TFIP11 (tuftelin interacting protein 11)
- TUT1 (terminal uridylyl transferase 1, U6 snRNA-specific)
- WBP11 (WW domain binding protein 11)
- XAB2 (XPA binding protein 2)

Gene list: PRPF3
